Therapeutic Target Database, clinical trial target

Drugs by highest clinical status
Phase 3: TRC105 (modulator)
Phase 1: ENV-105

Function: Vascular endothelium glycoprotein that plays an important role in the regulation of angiogenesis. Required for normal structure and integrity of adult vasculature. Regulates the migration of vascular endothelial cells. Required for normal extraembryonic angiogenesis and for embryonic heart development (By similarity). May regulate endothelial cell shape changes in response to blood flow, which drive vascular remodeling and establishment of normal vascular morphology during angiogenesis (By similarity). May play a critical role in the binding of endothelial cells to integrins and/or other RGD receptors. Acts as TGF-beta coreceptor and is involved in the TGF-beta/BMP signaling cascade that ultimately leads to the activation of SMAD transcription factors. Required for GDF2/BMP9 signaling through SMAD1 in endothelial cells and modulates TGFB1 signaling through SMAD3.
Synonyms: Endoglin; END; CD105
Gene: ENG
Target: Endoglin CD105 (ENG)
